Organism: Rattus norvegicus
Source: miEAA, Cellular miRNAome Highly expressed mature

microRNAs (7):
- rno-miR-148a-3p
- rno-miR-192-5p
- rno-miR-21-5p
- rno-miR-22-3p
- rno-miR-27a-3p
- rno-miR-30d-5p
- rno-miR-92a-3p

microRNA set: Highly expressed in Small intestinal epithelial cell
